Organism: Homo sapiens
Source: Probes & Drugs

Targets (15):
- ADORA3 (adenosine A3 receptor): biochemical pActivity 4.74
- ADRA1A (adrenoceptor alpha 1A): cellular pActivity 4.64
- CHRM1 (cholinergic receptor muscarinic 1): cellular pActivity 4.77
- CYP3A4 (cytochrome P450 family 3 subfamily A member 4): biochemical pActivity 4.8
- FTL (ferritin light chain): biochemical pActivity 4.55
- HDAC6 (histone deacetylase 6): biochemical pActivity 5.73
- KDR (kinase insert domain receptor): biochemical pActivity 4.63
- LMNA (lamin A/C): biochemical pActivity 6.05
- MAPT (microtubule associated protein tau): biochemical pActivity 5.5
- PDE4A (phosphodiesterase 4A): biochemical pActivity 4.84
- SLC6A2 (solute carrier family 6 member 2): biochemical pActivity 6.11
- SLC6A3 (solute carrier family 6 member 3): biochemical pActivity 6.63
- SMN1 (survival of motor neuron 1, telomeric): biochemical pActivity 4.8
- TBXA2R (thromboxane A2 receptor): cellular pActivity 4.77
- TP53 (tumor protein p53): biochemical pActivity 5.0

Compound: PHENYL AMINOSALICYLATE
